Organism: Mus musculus
Source: TFLink, small-scale evidence

Targets (1):
- Bmp4 (bone morphogenetic protein 4): inferred by curator [TRRUST]; PMID 21297014, 29087512, 26136503

Transcription factor: Pax9 (paired box 9)
